Organism: Homo sapiens
Source: Enrichr library DisGeNET
Set type: genes associated with a disease
Resource: https://www.disgenet.org

Genes (12):
COL10A1, FGFR3, GUSB, IDUA, LBR, LRP4, LRP5, PTDSS1, RMRP, SHOX, SOST, TBXAS1

Gene list: Diaphyseal thickening
